Organism: Homo sapiens
Source: Enrichr library PheWeb 2019
Set type: genes mapped to variants associated with a trait
Resource: http://pheweb.sph.umich.edu/

Genes (21):
CYTIP, TSHZ3, BMP1, KCNJ3, OPRD1, JARID2, MC4R, WWOX, CFAP418, NALF1, GBE1, PTS, L3MBTL1, RPTOR, AJAP1, ADRA2C, CFAP126, KIF26B, PACRG, CAMTA1, IGHV3OR16-10

Gene set: Pain in joint
